Organism: Homo sapiens
Source: Human Phenotype Ontology gene annotations

Genes with this phenotype in their diseases (1):
- GNPAT (glyceronephosphate O-acyltransferase): rhizomelic chondrodysplasia punctata type 2 (OMIM:222765, 1/1)

Phenotype: Decreased circulating plasmalogen concentration
Reduced plasmalogen concentration in the blood circulation.
Identifier: HP:4000165
Synonyms: Reduced circulating plasmalogen concentration
Parent terms: is a Abnormal circulating phospholipid concentration
